transmedullary neuron Tm4a
Drosophila melanogaster, Alliance of Genome Resources curated wild-type expression

Transmedullary neuron that terminates in lobula layer 4. It also has arborizations in medulla layers M2, M3, M4 and M9. It is a cholinergic neuron (Varija Raghu et al., 2011).

Identifier: FBbt:00110075
Synonyms: Tm4a
Parent terms: is a transmedullary neuron; is a adult cholinergic neuron

Genes expressed here (1):
- ChAT (Choline acetyltransferase): (adult stage, in situ reporter) PMID:21120933
